Organism: Bos taurus
Source: Gene Ontology annotations
Aspect: biological process
Evidence codes: IEA electronic annotation

Genes annotated directly (1):
- MYO1F (myosin IF): involved in, IEA

Further genes annotated to more specific terms (24):
- ARHGEF40 (Rho guanine nucleotide exchange factor 40)
- CARD9 (caspase recruitment domain family member 9)
- CHGA (chromogranin A)
- CLEC4A (C-type lectin domain family 4 member A)
- CLEC4D (C-type lectin domain family 4 member D)
- CLEC4E (C-type lectin domain family 4 member E)
- CLEC6A (C-type lectin domain containing 6A)
- CLEC7A (C-type lectin domain containing 7A)
- CX3CR1 (C-X3-C motif chemokine receptor 1)
- DEFB114 (defensin beta 114)
- ELANE (elastase, neutrophil expressed)
- FAM3A (FAM3 metabolism regulating signaling molecule A)
- GAPDH (glyceraldehyde-3-phosphate dehydrogenase)
- GPR15LG (G protein-coupled receptor 15 ligand)
- HRG (histidine rich glycoprotein)
- IL17A (interleukin 17A)
- IL17RC (interleukin 17 receptor C)
- JAGN1 (jagunal homolog 1)
- LOC783267 (ribonuclease 7)
- LTF (lactotransferrin)
- MPO (myeloperoxidase)
- PLCG2 (phospholipase C gamma 2)
- S100A12 (S100 calcium binding protein A12)
- SYK (spleen associated tyrosine kinase)

GO term: response to fungus
Any process that results in a change in state or activity of a cell or an organism (in terms of movement, secretion, enzyme production, gene expression, etc.) as a result of a stimulus from a fungus.
Identifier: GO:0009620
Synonyms: response to fungi
Parent terms: is a response to other organism
Child terms with annotated genes: response to yeast (1); response to molecule of fungal origin (2); detection of fungus (1); defense response to fungus (24)
